Organism: Homo sapiens
Source: Enrichr library Elsevier Pathway Collection
Set type: genes taking part in a curated pathway
Resource: http://www.transgene.ru/disease-pathways/

Genes (41):
LRP1 ICAM2 CD36 IL1R1 KDR CD38 THBD CD4 TREM1 VIPR1 EPOR SELP CD151 FASLG ITGA2B TFRC GP6 MPL TNFSF10 PIP5K1C S1PR1 LAIR1 F2RL3 IL6R LAT
P2RY1 ITGB3 CD226 PTGIR FAS FLT3 GP1BB ANKRD26 CD34 THPO CSF1 GP1BA GP9 ITGB1 ICAM1 CXCR4

Set: Megakaryocyte -> Platelet Precursor Cell Surface Expression Markers
